Organism: Homo sapiens
Source: ChEA3, GTEx co-expression library
Content: the 300 genes whose expression follows the factor's most closely across GTEx samples

Co-expressed genes (300):
ABTB1, ICAM3, CCNJL, FRAT1, HCG27, C16orf54, NFAM1, REM2, GLT1D1, C3orf62, DPEP2, TLR9, CEP19, OPRL1, TREML2, S1PR4, SOWAHD, TNFRSF10C, ZNF746, LILRA2, LRFN1, PTAFR, CXCR2, ZDHHC18, ADGRE3,
MYO1F, SELPLG, XKR8, NCF1B, FRAT2, TIPE2, XPO6, SMAP2, DHRS13, LY6G5C, CFP, CXCR1, RASGRP4, NCF4-AS1, INKA2, TOR2A, CPPED1, PEAK3, SIRPB2, FUT7, TMEM121B, LINC02288, NCF1C, PILRA, LINC00528,
BASP1-AS1, PFKFB4, NCF2, FLT3, CLDN9, NLRP12, SLC25A44, ST20, ARHGDIB, NCF1, JAML, FGD3, NFE4, EFHD2, GAPT, SPI1, RPS6KA1, QTGAL, SHKBP1, MAK, B9D2, GPSM3, NCF4, CORO1A, MNDA,
DOK3, VSIR, IGSF6, CEACAM4, HRH2, P2RY13, TYROBP, AP5B1, NFE2, TOP3A, LILRA1, PLXNC1, SLC22A4, BIN2, LPAR2, APOBEC3A, WAS, PIK3CD-AS1, FPR1, ARL11, UBXN2B, HLA-C, CYB5R4, MBOAT7, SENCR,
RGS19, S100Z, NHSL2, VIM-AS1, LINC00173, C3orf86P, ARMH2, HCK, CYTH4, SLC12A9, CSF2RA, EVI2B, LINC00593, GCM1, ST3GAL2, LINC00877, PISD, ARHGAP9, C5AR2, CLEC4A, FAM13A-AS1, SECTM1, PTCRA, FCGR2A, KCNH7,
MSRB1, LINC01410, GMIP, PIRAT1, FLOT2, LRRC25, CLEC4E, LIMD2, TLR6, ADAM8, FCGR1BP, BID, GRK6, VAV1, CEACAM3, APOBR, TRAPPC14, ARHGAP26, MAP1LC3B2, SORL1, TUBB1, SIRPB1, EFCAB8, SLC9A8, SPATA1,
CSF3R, AQP9, PSTPIP1, RAB37, LINC02218, SNX20, CKLF, C19orf38, TACC3, MMP25, IFITM2, SLC31A2, ADGRE2, ZNF467, GP9, PIK3CG, TMEM169, LST1, NHLH1, UNC119, ARMC7, NT5DC4, ARHGAP25, PELATON, LINC02285,
FCGR3B, CWF19L1, ORAI2, SLC19A1, GP6, PHTF1, TREML3P, VPS9D1, AOAH-IT1, TNFSF8, LINC02289, RNF175, ACBD6, SIGLEC5, LINC02361, ZNF341, C5orf67, CIDEB, CYRIB, LINC01270, LY6G6F, MEFV, FFAR2, ARRB2, TLR1,
NME8, LINC00937, IMPDH1, LIN7A, LILRB3, PIK3CD, AQP10, ALPL, IL17RA, LETM2, LINC01506, LINC01271, HCLS1, CASP5, SELL, ZNF319, LAT2, TLR8, YPEL3, TBXAS1, CSF2RB, RARA-AS1, PRAM1, ADAMTSL4-AS1, WRAP73,
C10orf105, GPR141, SIGLEC9, MTX1, ARSG, RIPOR2, ALKBH4, COTL1, CD300LB, H3-3A, GMFG, KIAA0825, AOC2, RHOG, LRRC4, NLRP6, SUPT4H1, LINGO3, TASL, SLF1, HBB, CNEP1R1, ALOX5, LIN37, RNASE6,
PYCARD, MOB3A, GPR132, TREML1, HLA-J, CD300LF, LINC00243, CCDC88B, ZNF18, HBA2, MYD88, A3GALT2, NLRC4, FAM157A, CD53, ARHGAP30, KCNE3, ZNF200, NAIF1, TREM1, FGR, USP3, OSCAR, SH3BP5L, ITPK1-AS1,
CARD8-AS1, SIGLEC14, SIGLEC7, APBB1IP, FPR2, CDA, UBR5-DT, LINC00862, ATP6V0D1, CEACAM21, BORCS8, CLEC4C, ZSWIM3, RCVRN, RINL, ARID3A, FADD, IL18RAP, AGTRAP, IL16, TAGAP, RGS18, LAPTM5, KCNJ2, GEMIN7-AS1

Transcription factor: TIGD3 (tigger transposable element derived 3)
